# Persistence of primary teeth

Organism: Homo sapiens
Source: Human Phenotype Ontology gene annotations

Persistence of the primary teeth beyond the age by which they normally are shed and replaced by the permanent teeth.

Genes with this phenotype in their diseases (30):
- SRCAP (Snf2 related CREBBP activator protein): Floating-Harbor syndrome (ORPHA:2044, occasional)
- TNFSF11 (TNF superfamily member 11): autosomal recessive osteopetrosis 2 (OMIM:259710)
- KCNJ2 (potassium inwardly rectifying channel subfamily J member 2): Andersen-Tawil syndrome (OMIM:170390); Andersen-Tawil syndrome (ORPHA:37553, occasional)
- CTSK (cathepsin K): pycnodysostosis (OMIM:265800); Pycnodysostosis (ORPHA:763, occasional)
- TFAP2B (transcription factor AP-2 beta): Char syndrome (ORPHA:46627, occasional)
- KIF7 (kinesin family member 7): acrocallosal syndrome (OMIM:200990, 2/59)
- CA2 (carbonic anhydrase 2): Osteopetrosis with renal tubular acidosis (ORPHA:2785, occasional)
- ZBTB7A (zinc finger and BTB domain containing 7A): macrocephaly, neurodevelopmental delay, lymphoid hyperplasia, and persistent fetal hemoglobin (OMIM:619769, 1/12)
- KDM6A (lysine demethylase 6A): Kabuki syndrome 1 (OMIM:147920, 2/4)
- FAM111A (FAM111 trypsin like peptidase A): Autosomal dominant Kenny-Caffey syndrome (ORPHA:93325, occasional)
- WDR26 (WD repeat domain 26): Skraban-Deardorff syndrome (OMIM:617616, 4/9)
- RHOA (ras homolog family member A): ectodermal dysplasia with facial dysmorphism and acral, ocular, and brain anomalies (OMIM:618727, 1/7)
- EHMT1 (euchromatic histone lysine methyltransferase 1): Kleefstra syndrome 1 (OMIM:610253, occasional)
- WNT5A (Wnt family member 5A): autosomal dominant Robinow syndrome 1 (OMIM:180700, 2/6)
- KMT2D (lysine methyltransferase 2D): Kabuki syndrome 1 (OMIM:147920, 2/4)
- MED16 (mediator complex subunit 16): Guillouet-Gordon syndrome (OMIM:621220, 2/2)
- PTH1R (parathyroid hormone 1 receptor): Eiken syndrome (OMIM:600002, 1/1); primary failure of tooth eruption (OMIM:125350)
- ZFX (zinc finger protein X-linked): intellectual developmental disorder, X-linked, syndromic 37 (OMIM:301118, 1/18)
- RAB23 (RAB23, member RAS oncogene family): RAB23-related Carpenter syndrome (OMIM:201000)
- ZMPSTE24 (zinc metallopeptidase STE24): Hutchinson-Gilford progeria syndrome (ORPHA:740, occasional)
- IL6ST (interleukin 6 cytokine family signal transducer): hyper-IgE recurrent infection syndrome 4A, autosomal dominant (OMIM:619752, 9/11)
- LMNA (lamin A/C): Hutchinson-Gilford progeria syndrome (ORPHA:740, occasional)
- STAT3 (signal transducer and activator of transcription 3): hyper-IgE recurrent infection syndrome 1, autosomal dominant (OMIM:147060, 47/63)
- DVL1 (dishevelled segment polarity protein 1): autosomal dominant Robinow syndrome 1 (OMIM:180700, 2/6)
- BCOR (BCL6 corepressor): microphthalmia, syndromic 2 (OMIM:300166, 8/8)
- SFRP4 (secreted frizzled related protein 4): Pyle disease (OMIM:265900, 1/4)
- MAU2 (MAU2 sister chromatid cohesion factor): Cornelia de Lange syndrome 7 (OMIM:621570, 2/2)
- KCNJ5 (potassium inwardly rectifying channel subfamily J member 5): Andersen-Tawil syndrome (ORPHA:37553, occasional)
- FLNA (filamin A): frontometaphyseal dysplasia 1 (OMIM:305620)
- PUS7 (pseudouridine synthase 7): intellectual developmental disorder with abnormal behavior, microcephaly, and short stature (OMIM:618342, 1/3)

Genes in whose patients this phenotype was looked for and not seen (1):
- LRP6 (LDL receptor related protein 6): autosomal dominant osteopetrosis 4 (OMIM:621449, 0/1)

Identifier: HP:0006335
Synonyms: Deciduous teeth retention; Delayed loss of baby teeth; Delayed loss of deciduous teeth; Delayed loss of primary teeth; Failure to exfoliate deciduous teeth; Failure to exfoliate primary teeth
Parent terms: is a Abnormality of dental eruption; is a Abnormal primary tooth morphology
